# Breast_Creighton07_81genes_ERnegHormoneIndependent_EGFR

Organism: Homo sapiens
Source: GeneSigDB
Tissue: Breast
Study organism: Human
Platform: affy_U133Plus2
Source paper: PMID 17598908, SuppTable31

SuppTable 3. Genes associated with hormone independence in both breast and prostate cancer are enriched for transcriptional targets of the EGFR signaling pathways. Excel worksheets with the expression data that was presented as heat maps in Figure 4

Genes (81):
ACSL4, ACTN1, ADORA2B, AR, ARSD, C1GALT1, CAPN2, CAV2, CDC25B, CIRBP, CISH, COL4A2, COQ7, CPE, CTSC, CXCL2, DDR1, DNMT1, DONSON, ELF4, ENO1, EPB41L2, EPHA2, ERBB3, EXT1,
FOXA1, FXYD3, GBP1, GLUD1, GOLGB1, GSE1, GTPBP8, H2BC21, HOOK1, HSD17B7, ICA1, ICAM1, IGF2BP2, IL15, IL6, IL7R, KATNIP, KIFC3, LCN2, MSN, MTMR2, MYO5C, NDC80, NPDC1, NT5E,
OSBPL3, PAK1IP1, PGR, PLAUR, PLSCR1, POLI, PRNP, RAI14, RHOB, RND3, SCHIP1, SERPINB8, SF3A3, SIRPA, SLC1A4, SLC39A6, SLC7A7, SLC9A6, SRPK1, TJP3, TOB1, TRIP10, TSPAN13, TTK, TXNRD1,
UPP1, USP1, WWTR1, XBP1, ZNF91, ZPR1
